Organism: Homo sapiens
Source: Harmonizome dataset GeneRIF Biological Term Annotations
Set type: biological term
Association: gene-biological term associations from literature-supported statements describing functions of genes
Measurement: association by literature curation

Genes (27):
NEWENTRY IL6 MTHFR MTRR ESR1 CBLIF ABCD4 MMADHC CBS CD320 CDH1 NOS3 FUT2 RARB RFC1 ADAM17 APOE SNCA PON1 MTHFD1 MMACHC TCN1 FOLH1 CDKN2A LMBRD1
TCN2 MTR

Gene list: b12
